Organism: Homo sapiens
Source: miEAA, NPInter mature

microRNAs (11):
- hsa-miR-141-3p
- hsa-miR-200a-3p
- hsa-miR-216a-3p
- hsa-miR-221-3p
- hsa-miR-410-3p
- hsa-miR-4261
- hsa-miR-495-3p
- hsa-miR-615-3p
- hsa-miR-649
- hsa-miR-7-1-3p
- hsa-miR-7-2-3p

microRNA set: KLHL8
